Organism: Homo sapiens
Source: Gene Ontology annotations
Aspect: biological process
Evidence codes: IEA electronic annotation; ISS sequence or structural similarity

Genes annotated directly (1):
- SLC39A9 (solute carrier family 39 member 9): involved in, ISS; IEA

Further genes annotated to more specific terms (1):
SIRT1

GO term: regulation of cellular response to testosterone stimulus
Any process that modulates the frequency, rate or extent of cellular response to testosterone stimulus.
Identifier: GO:2000654
Parent terms: is a regulation of response to stimulus; is a regulation of cellular process
Regulates: regulates cellular response to testosterone stimulus
Child terms with annotated genes: negative regulation of cellular response to testosterone stimulus (1)
